# THAP8 (THAP domain containing 8)

Organism: Homo sapiens
Source: ChEA3 tissue library, circulatory
Content: genes co-expressed with the factor in samples of this tissue

Co-expressed genes (300):
SHISA4, TMEM240, PIGZ, C11orf68, NAGLU, FBXL9P, PGLS, PEX11G, RFNG, LRRC75B, ARSA, FAM53A, SDF4, NLGN2, MYPOP, MAPK7, OCEL1, VPS9D1, FAM234A, CFAP184, EVI5L, GAMT, HCFC1R1, SCNN1D, TSNAXIP1,
AC112497.1, PLD3, RRAS, CST3, ABHD8, LHPP, MAMSTR, MOSPD3, DXO, ADAMTS13, G6PC3, MAN2B1, TNFSF12, TUBG2, ZNF513, AC004754.3, SPHK2, SPRN, PCSK4, FBXW9, ACBD4, CC2D1A, CYSRT1, TMEM175, CAMTA2,
NME4, CARD9, TMEM256-PLSCR3, ROGDI, NAT14, GRN, ZDHHC1, HSD17B1P1, ZBTB45, SAXO4, ZNF580, TESK1, CFAP119, TMEM115, INCA1, TRIP6, SSR4P1, MAP1LC3A, SLC39A13, MAP3K10, CEL, JOSD2, NACAD, AC018755.16, CTC-281F24.5,
GAA, KLHDC9, CHMP6, TMCC2, ASMTL, RHBDD3, CACNB1, DNAJC30, SLC33A2, SPATA20, SEMA4G, MMP24OS, GLI4, CCDC183, GIPC1, FKBP8, SLC45A1, SHARPIN, ALOX12, HSD17B1, VPS37D, C19orf81, MIR1199, METTL25B, RAB24,
ZNF446, IGSF23, CHID1, GGN, AC006987.6, AC145212.2, UCN, ZGLP1, SPPL2B, MED25, B4GALT7, DUSP8P5, TBC1D17, OXLD1, PANX2, C17orf100, NUCB1, RAB5C, DUX4L50, RP11-5A19.5, GJD3, SMPD1, P4HB, TMEM129, GDF1,
RP11-599B13.6, SIRT3, GPR137, SGSH, NRSN2, FASTK, GPR108, AC090958.5, ZER1, SUMO2P17, ZNF524, SPATA25, LRFN3, RP11-216L13.17, RTN2, RP4-740C4.5, IDUA, TRAPPC1, SSH3, CDIPT, TMEM161A, CERS1, TMEM259, ACADVL, DNAAF19,
TMEM42, NHLRC1, MPND, PDK2, NAT9, ZDHHC8, SPATC1L, BORCS8-MEF2B, BAD, ERBB2, ABCG4, UNC119, REEP6, ALKBH6, AC145212.1, ANKRD34A, CHST14, MMP17, IQSEC2, CPTP, HSD11B1L, FAM90A1, TRPV4, R3HDM4, KIF28P,
GPAA1P1, HEXIM2, LMTK3, NPDC1, MADCAM1, FAM167B, JMJD7, TMEM143, PDLIM7, TSC22D4, ZNF865, NLRX1, PHC1P1, ZNHIT2, TEKT4P2, PLPPR2, SUFU, GNPTG, HDAC11, CTD-2135J3.4, ANO7, BCKDK, WBP1, MMP25, PTDSS2,
BORCS6, TBC1D3D, FOXA1, DAGLA, NHLRC4, DPP7, CBARP, RELL2, POLL, ACSF2, RP11-302M6.4, ZNF444, HCG4P3, USP21, TEPSIN, PPP1R12C, TULP2, CCDC61, ZNF768, TSPEAR, PRKCSH, TSSK6, RP11-989E6.13, RNF187, USP20,
MEF2B, AC129492.1, KCTD17, NYAP1, SNPH, PIGT, P3H3, SLC38A10, CTXN1, F8A2, ZNF653, LMF2, PPP2R5B, FLYWCH2, TRIM74, RING1, MCRIP1, SCAMP4, IFT27, TRADD, SPACDR, CCDC106, ZNF575, RP11-34P13.16, TH,
GGT1, GRINA, TAB1, EFNA3, TMEM150A, RHBDF1, RP11-274B21.4, TEX264, CD151, FAM3D, UBALD1, SH3GL1P3, WIZ, ENGASE, KAT2A, LRRC73, JMJD8, RP11-290H9.2, ALG1L6P, SLC25A42, ERCC2, CYB5R3, BCORL1, SLC38A12, CHAD,
RTL8A, CTB-50L17.10, DNAJC4, LRP10, ABHD16B, NAPA, CLIP3, SYNGR1, NDOR1, CBLN3, CDK2AP2P2, RNF208, HBQ1, AC005077.14, RP11-540D14.8, RP11-178C3.8, AP2A1, CUEDC2, ZNF784, CYB5D2, LRRC20, PAOX, B3GALT6, NCKAP5L, C16orf86
